# meiotic spindle organization

Organism: Arabidopsis thaliana
Source: Gene Ontology annotations
Aspect: biological process
Evidence codes: IBA biological aspect of ancestor; IEA electronic annotation; IGI genetic interaction; IMP mutant phenotype

A process that is carried out at the cellular level which results in the assembly, arrangement of constituent parts, or disassembly of the microtubule spindle during a meiotic cell cycle.

Genes annotated directly (4):
- MMD1 (RING/FYVE/PHD zinc finger superfamily protein): acts upstream of or within, IGI with JASON PMID:26348709
- TUBG1 (gamma-tubulin): involved in, IBA
- MPS1 (multipolar spindle 1): acts upstream of or within, IMP PMID:19500302 | involved in, IEA; IBA
- GCP2 (gamma-tubulin complex protein 2): involved in, IBA

Further genes annotated to more specific terms (2):
ATK1, SMG7

Identifier: GO:0000212
Synonyms: meiotic spindle organisation; spindle organization during meiosis
Parent terms: is a spindle organization; is a meiotic cell cycle process
Child terms with annotated genes: meiotic spindle assembly (2)
